# polycystic liver disease

Organism: Danio rerio
Source: Alliance of Genome Resources disease annotations
Evidence codes: IEA electronic annotation; TAS traceable author statement

A liver disease that is characterized by the presence of multiple cysts located in the liver.

Associated genes (6):
- ganaba (glucosidase II alpha subunit a): implicated via orthology, IEA based on GANAB (Hsa)
- sec63 (SEC63 homolog, protein translocation regulator): implicated, TAS PMID:23668934
- ganabb (glucosidase II alpha subunit b): implicated via orthology, IEA based on GANAB (Hsa)
- pkd1a (polycystic kidney disease 1a): implicated, TAS PMID:23668934
- ucp2 (uncoupling protein 2): implicated via orthology, IEA based on Ucp2 (Mmu)
- prkcsh (PRKCSH beta subunit of glucosidase II): implicated via orthology, IEA based on Prkcsh (Mmu) | implicated, TAS PMID:23668934

Further genes annotated to more specific terms (3):
alg8, lrp5, hdac6

Identifier: DOID:0050770
Synonyms: congenital cystic disease of liver; congenital cystic liver disease; congenital hepatic cyst; fibrocystic liver disease
Parent terms: is a autosomal dominant disease; is a liver disease; is a Cysts
Child terms with annotated genes: polycystic liver disease 2 (1); polycystic liver disease 3 (1); polycystic liver disease 4 (1); polycystic liver disease 1 (3)
